Organism: Danio rerio
Source: FishEnrichr library Phenotype GeneRIF
Set type: genes linked to the term through PubMed papers that mention both

Genes (9):
fn1b, id4, heg1, nr2f1a, med10, tbx2b, has2, klf2a, krit1

Gene set: heart valve formation
